Disease: nuclear type mitochondrial complex I deficiency 34
Species: Homo sapiens
Database: Alliance of Genome Resources disease annotations
Description: A nuclear type mitochondrial complex I deficiency that has material basis in homozygous or compound heterozygous mutation in the NDUFAF8 gene on chromosome 17q25.3.
Identifier: DOID:0112091
Synonyms: MC1DN34
Parent terms: is a autosomal recessive disease; is a nuclear type mitochondrial complex I deficiency
Evidence codes: IAGP association of genotype and phenotype

Associated genes (1):
- NDUFAF8 (NADH:ubiquinone oxidoreductase complex assembly factor 8): implicated, IAGP
